Organism: Bos taurus
Source: Gene Ontology annotations
Aspect: biological process
Evidence codes: IEA electronic annotation; ISS sequence or structural similarity

Genes annotated directly (1):
- CNGA2 (cyclic nucleotide gated channel subunit alpha 2): involved in, IEA; ISS

Further genes annotated to more specific terms (1):
- KDR (kinase insert domain receptor)

GO term: response to hydrogen sulfide
Any process that results in a change in state or activity of a cell or an organism (in terms of movement, secretion, enzyme production, gene expression, etc.) as a result of a hydrogen sulfide stimulus.
Identifier: GO:1904880
Synonyms: response to dihydridosulfur; response to sulfane
Parent terms: is a response to chemical
Child terms with annotated genes: cellular response to hydrogen sulfide (1)
